Vitamin Deficiency
Homo sapiens, DisGeNET, all sources

UMLS: C1510471
Class: Disease or Syndrome

Score below 0.1, mostly text-mined (17):
CRP, ADAM10, APOB, IL17A, LRP2, MTHFR, MTRR, PTPA, PRL, PROC, PSEN1, PTH, TNF, SLC22A7, PARK7, JPH3, MIR34A
